Organism: Mus musculus
Source: miEAA, miRBase Seed family mature

microRNAs (1):
mmu-miR-1906

microRNA set: GCAGCAG
